pre-snoRNP complex
Gallus gallus, Gene Ontology annotations

A ribonucleoprotein complex that contains a precursor small nucleolar RNA (pre-snoRNA) and associated proteins, and forms during small nucleolar ribonucleoprotein complex (snoRNP) assembly. Pre-snoRNP complexes may contain proteins not found in the corresponding mature snoRNP complexes.

Identifier: GO:0070761
Synonyms: pre-small nucleolar ribonucleoprotein complex
Parent terms: is a ribonucleoprotein complex
Aspect: cellular component
Evidence codes: IBA biological aspect of ancestor; IEA electronic annotation

Genes annotated directly (1):
- ZNHIT6 (zinc finger HIT-type containing 6): part of, IBA; IEA

Genes annotated directly: part of, IEA (4):
NUFIP1 NOP58 NOP56 TAF9
